GeneRIF Biological Term Annotations
Organism: Homo sapiens
Source: Harmonizome
Statements describing functions of genes distilled from biomedical publications

## homer1
homer scaffolding protein 1. This gene encodes a member of the homer family of dendritic proteins. Members of this family regulate group 1 metabotrophic glutamate receptor function. [provided by RefSeq, Jul 2008] (NCBI Entrez Gene Database, 9456)
Genes: DLG4, DRD1, GRM1, HOMER1, HOMER2, NPTX2

## mul
Genes: IL2RA, IL7R

## plan
Genes: IL18, IL6, MMP14, PTK7, RB1

## pellino1
Genes: DEAF1, PELI1, SMAD6

## usp32
ubiquitin specific peptidase 32.  (NCBI Entrez Gene Database, 84669)
Genes: TBC1D3C, USP32

## nylestriol
Genes: ESR1, ESR2

## maml
Genes: MAML1, MAML2

## miuml
Genes: GHR, PAPPA

## homar
Genes: APOB, FAAH, TCF7L2

## anemonin
A butenolide that has formula C10H8O4. (Chemical Entities of Biological Interest Ontology, CHEBI_80791)
Genes: DCT, TYR, TYRP1

## hl7702
Genes: ASNSD1, PPARA

## analgesics
Genes: ALDH3A1, OPRM1

## tlx3
T-cell leukemia homeobox 3. RNX (HOX11L2, TLX3) belongs to a family of orphan homeobox genes that encode DNA-binding nuclear transcription factors. Members of the HOX11 gene family are characterized by a threonine-47 replacing cytosine in the highly conserved homeodomain (Dear et al., 1993 [PubMed 8099440]).[supplied by OMIM, Mar 2008] (NCBI Entrez Gene Database, 30012)
Genes: ETS1, NKX2-5, RUNX1, TLX1, TLX3

## hmier1
Genes: MIER1, SP1

## h19mir675
Genes: H19, MIR675, TGFBI

## zerumbone
A sesquiterpenoid and cyclic ketone that is (1E,4E,8E)-alpha-humulene which is substituted by an oxo group at the carbon atom attached to two double bonds. It is obtained by steam distillation from a type of edible ginger, Zingiber zerumbet Smith, grown particularly in southeast Asia. (Chemical Entities of Biological Interest Ontology, CHEBI_63892)
Genes: NFKB1, TNFSF11

## hlaa0101
Genes: HLA-DQB1, HLA-DRB1

## znf451
zinc finger protein 451.  (NCBI Entrez Gene Database, 26036)
Genes: SMAD3, SMAD4, TGFB1, ZNF451

## hmr
Genes: MMP9, MRC1, NR3C2

## tetrahydrocurcumin
A beta-diketone that is curcumin in which both of the double bonds have been reduced to single bonds. (Chemical Entities of Biological Interest Ontology, CHEBI_67263)
Genes: ABCB1, ABCC1, ABCG2

## peroxides
Compounds of structure ROOR'. (Chemical Entities of Biological Interest Ontology, CHEBI_25940)
Genes: FADS1, GPX1, MMP1, PON1, PTGIS, TFAP2C

## polyoma
Genes: CIC, DERL2, ETV4, ULBP3

## jasplakinolide
Genes: ORAI1, STIM1, TRPC1

## haileyhailey
Genes: ATP2C1, MIR125B1, SP1, YY1

## pyrazoles
Genes: ELK3, FPR1, NRAS, SLC11A2

## artesunate
Genes: MS4A1, VEGFA

## hlaa9
Genes: HLA-A, HLA-J

## marveld3
MARVEL domain containing 3.  (NCBI Entrez Gene Database, 91862)
Genes: ATP2B4, MARVELD2, MARVELD3, OCLN

## h2allele
Genes: APOC1, APOE

## vehicles
Genes: NOTCH1, SLC5A5

